regulation of flagellated sperm motility
Sus scrofa, Gene Ontology annotations

Any process that modulates the frequency, rate or extent of flagellated sperm motility.

Identifier: GO:1901317
Parent terms: is a regulation of cilium movement involved in cell motility; is a regulation of reproductive process
Regulates: regulates flagellated sperm motility
Child terms with annotated genes: negative regulation of flagellated sperm motility (2); positive regulation of flagellated sperm motility (10)
Aspect: biological process
Evidence codes: IBA biological aspect of ancestor; IEA electronic annotation

Genes annotated directly (3):
- CFAP206 (cilia and flagella associated protein 206): involved in, IBA; IEA
- KIF9 (kinesin family member 9): involved in, IEA
- TPPP2 (tubulin polymerization promoting protein family member 2): involved in, IEA

Further genes annotated to more specific terms (12):
- A0A287AZ32
- ADAM7 (ADAM metallopeptidase domain 7)
- CCR6 (C-C motif chemokine receptor 6)
- CFAP69 (cilia and flagella associated protein 69)
- DEFB4A (defensin, beta 1)
- EPPIN
- IQCF1 (IQ motif containing F1)
- PRDM14 (PR/SET domain 14)
- RNASE10 (ribonuclease A family member 10 (inactive))
- TACR1 (tachykinin receptor 1)
- TACR2 (tachykinin receptor 2)
- TACR3 (tachykinin receptor 3)
